Organism: Mus musculus
Source: Gene Ontology annotations
Aspect: biological process
Evidence codes: IEA electronic annotation; ISO sequence orthology

Genes annotated directly (3):
- Bnip3 (BCL2/adenovirus E1B interacting protein 3): involved in, IEA; ISO
- Serpinf1 (serine (or cysteine) peptidase inhibitor, clade F, member 1): involved in, IEA
- Tigar (Trp53 induced glycolysis regulatory phosphatase): involved in, IEA; ISO

GO term: cellular response to cobalt ion
Any process that results in a change in state or activity of a cell (in terms of movement, secretion, enzyme production, gene expression, etc.) as a result of a cobalt ion stimulus.
Identifier: GO:0071279
Parent terms: is a response to cobalt ion; is a cellular response to metal ion
